Relations of Homo sapiens PTPN1 in curated interaction databases, through Pathway Commons

PTPN1 interacts with AAAS (BioGRID) [PMID 32877691]; ABCD3 (IntAct/BioGRID) [PMID 26496610, 27432908, 28675297, 32877691]; ABL1 (IntAct/BioGRID) [PMID 16537444, 36086954]; ACBD3 (BioGRID) [PMID 32877691]; ACBD5 (BioGRID) [PMID 32877691, 34079125]; ACKR2 (BioGRID) [PMID 33961781]; ACSL3 (BioGRID) [PMID 32877691]; ACTB (IntAct/BioGRID) [PMID 27880917]; ACTN1 (IntAct/HPRD) [PMID 16291744]; ADCY9 (BioGRID) [PMID 32877691]; ADGRG5 (IntAct/BioGRID) [PMID 28514442, 33961781]; AGR2 (BioGRID) [PMID 30575818]; AGR3 (IntAct/BioGRID) [PMID 25640309]; AHCTF1 (BioGRID) [PMID 32877691]; AHCY (BioGRID) [PMID 35831314]; AHCYL2 (BioGRID) [PMID 32877691]; AIFM1 (BioGRID) [PMID 34079125]; AIP (BioGRID) [PMID 27432908]; AKAP1 (BioGRID) [PMID 32877691, 34079125]; AKT1 (HPRD) [PMID 11579209]; ALDH3A2 (BioGRID) [PMID 32877691]; ALK (IntAct/BioGRID) [PMID 35384245]; AMTN (IntAct/BioGRID) [PMID 28514442]; ANKLE2 (BioGRID) [PMID 32877691]; ANLN (BioGRID) [PMID 31586073].
PTPN1 interacts with ANTXR1 (BioGRID) [PMID 34285210]; APBB1 (BioGRID) [PMID 32877691]; APLNR (IntAct/BioGRID) [PMID 28514442, 33961781]; APLP2 (IntAct/BioGRID) [PMID 27880917]; AQP6 (IntAct/BioGRID) [PMID 32296183]; ARF1 (BioGRID) [PMID 27432908]; ARF4 (BioGRID) [PMID 27432908]; ARF6 (BioGRID) [PMID 34079125]; ARHGAP1 (BioGRID) [PMID 32877691]; ARHGAP12 (BioGRID) [PMID 32877691, 33961781]; ARHGAP39 (IntAct/BioGRID) [PMID 26496610]; ARL1 (BioGRID) [PMID 27432908]; ARL10 (BioGRID) [PMID 35844135]; ARL6IP5 (BioGRID) [PMID 32877691]; ASB14 (BioGRID) [PMID 33961781]; ASF1B (BioGRID) [PMID 35831314]; ASGR2 (BioGRID) [PMID 26186194]; ASH2L (BioGRID) [PMID 35831314]; ASS1 (IntAct/BioGRID) [PMID 21988832]; ATF2 (BIND/IntAct/BioGRID) [PMID 15546613, 22304920]; ATG9A (BioGRID) [PMID 34369648]; ATL1 (BioGRID) [PMID 32877691]; ATP1A1 (BioGRID) [PMID 32877691]; ATP2A1 (BioGRID) [PMID 34079125]; ATP2C1 (BioGRID) [PMID 28675297].
PTPN1 interacts with ATP4A (BioGRID) [PMID 17255364]; ATP6AP1 (BioGRID) [PMID 32877691]; ATP6AP2 (BioGRID) [PMID 32877691]; ATP6V0A1 (IntAct/BioGRID) [PMID 26496610]; ATP6V0D1 (IntAct/BioGRID) [PMID 26496610]; ATP6V1B2 (IntAct/BioGRID) [PMID 26496610]; ATP6V1F (BioGRID) [PMID 32877691]; ATXN1 (IntAct/BioGRID) [PMID 25959826]; AUP1 (BioGRID) [PMID 32877691]; B3GAT1 (BioGRID) [PMID 34079125]; BCAP31 (BioGRID) [PMID 32877691, 34079125]; BCAR1 (IntAct/BioGRID/HPRD) [PMID 8940134, 9407132, 9418872, 10889023, 15866871]; BCAS3 (IntAct/BioGRID) [PMID 25640309]; BCAS4 (BioGRID) [PMID 25640309]; BCOR (IntAct/BioGRID) [PMID 26496610]; BCR (IntAct/BioGRID/HPRD) [PMID 9566916, 36086954]; BIRC3 (BioGRID) [PMID 30948266]; BNIP1 (BioGRID) [PMID 32877691]; BRD3 (BioGRID) [PMID 30554943]; C19orf25 (BioGRID) [PMID 32877691]; C1QBP (BioGRID) [PMID 32877691]; C1orf210 (BioGRID) [PMID 33961781]; C3AR1 (IntAct/BioGRID) [PMID 28514442, 33961781]; C3orf18 (BioGRID) [PMID 33961781]; C5AR1 (BioGRID) [PMID 33961781].
PTPN1 interacts with C5AR2 (IntAct/BioGRID) [PMID 28514442, 33961781]; C9orf72 (BioGRID) [PMID 32877691]; CA9 (BioGRID) [PMID 28692057]; CALM1 (IntAct) [PMID 17197020]; CALR3 (BioGRID) [PMID 33961781]; CAMLG (BioGRID) [PMID 32877691]; CANX (IntAct/BioGRID) [PMID 29568061, 32877691]; CAPN1 (IntAct) [PMID 9407132, 19712109]; CAPN2 (IntAct/HPRD) [PMID 9407132]; CAPNS1 (IntAct) [PMID 19712109]; CAPZA1 (BioGRID) [PMID 35831314]; CAPZB (BioGRID) [PMID 35831314]; CARM1 (BioGRID) [PMID 35831314]; CASC3 (IntAct/BioGRID) [PMID 25640309]; CASZ1 (IntAct/BioGRID) [PMID 25640309]; CAV1 (BIND/IntAct/BioGRID/HPRD) [PMID 12176037, 16388599]; CAVIN1 (IntAct/BioGRID) [PMID 26496610]; CCDC115 (BioGRID) [PMID 32877691]; CCDC47 (BioGRID) [PMID 27432908, 32877691, 35271311]; CCDC6 (BioGRID) [PMID 32062451, 35384245]; CCL5 (IntAct/BioGRID) [PMID 25640309]; CCNF (BioGRID) [PMID 36114006]; CCT5 (BioGRID) [PMID 35831314]; CCT6A (BioGRID) [PMID 35831314]; CCT8 (BioGRID) [PMID 35831314].
PTPN1 interacts with CD274 (BioGRID) [PMID 32941674]; CDC42 (BioGRID) [PMID 31871319]; CDH1 (BioGRID) [PMID 25468996]; CDH13 (IntAct/BioGRID) [PMID 25640309]; CDH2 (HPRD) [PMID 12377785]; CDIPT (BioGRID) [PMID 27432908]; CDK1 (BioGRID/HPRD) [PMID 8491187, 23348582]; CDK4 (BioGRID) [PMID 27432908]; CDK5RAP3 (BioGRID) [PMID 32877691]; CDKAL1 (BioGRID) [PMID 32877691]; CEP295 (BioGRID) [PMID 35831314]; CFTR (IntAct) [PMID 26618866, 31324722, 36012204]; CHMP7 (BioGRID) [PMID 32877691]; CHP1 (BioGRID) [PMID 32877691]; CIAO2A (BioGRID) [PMID 33961781]; CISD2 (BioGRID) [PMID 32877691]; CKAP4 (BioGRID) [PMID 32877691, 34079125]; CLCC1 (BioGRID) [PMID 32877691]; CLEC4D (BioGRID) [PMID 34709727]; CLEC4E (BioGRID) [PMID 34709727]; CLK1 (IntAct/HPRD) [PMID 10480872, 11579209]; CLK2 (IntAct/BioGRID/HPRD) [PMID 10480872, 11579209]; CLMN (BioGRID) [PMID 32877691]; COL5A1 (IntAct/BioGRID) [PMID 26496610]; COP1 (BioGRID) [PMID 23439647].
PTPN1 interacts with COPA (BioGRID) [PMID 32877691]; COPE (BioGRID) [PMID 32877691]; COPS5 (BioGRID) [PMID 31950832]; COX11 (BioGRID) [PMID 27432908]; COX14 (IntAct/BioGRID) [PMID 29568061]; CREBBP (BIND) [PMID 15616580]; CRK (BioGRID) [PMID 8940134]; CSDE1 (BioGRID) [PMID 35831314]; CSNK2A1 (IntAct/BioGRID/HPRD) [PMID 8491187, 9600099]; CSNK2A2 (HPRD) [PMID 8491187]; CTDNEP1 (IntAct/BioGRID) [PMID 27880917]; CTNNB1 (BioGRID/HPRD) [PMID 12377785]; CTTN (IntAct) [PMID 18387954]; CUL2 (BioGRID) [PMID 35831314]; CXADR (BioGRID) [PMID 34079125]; CYP2C9 (BioGRID) [PMID 34079125]; DCAF8 (BioGRID) [PMID 28675297]; DCUN1D5 (BioGRID) [PMID 27432908]; DDB1 (BioGRID) [PMID 35831314]; DDR2 (IntAct/BioGRID) [PMID 35384245]; DDRGK1 (BioGRID) [PMID 32877691]; DDX50 (BioGRID) [PMID 32877691]; DDX54 (BioGRID) [PMID 32877691]; DERL1 (BioGRID) [PMID 34079125]; DERL2 (BioGRID) [PMID 33961781].
PTPN1 interacts with DHCR24 (BioGRID) [PMID 27432908]; DHCR7 (BioGRID) [PMID 27432908]; DHFR2 (BioGRID) [PMID 34079125]; DHRS7 (BioGRID) [PMID 32877691]; DHX15 (BioGRID) [PMID 35831314]; DIRAS3 (IntAct/BioGRID) [PMID 25640309]; DNAH12 (BioGRID) [PMID 33961781]; DNAJB11 (BioGRID) [PMID 35831314]; DNAJB6 (BioGRID) [PMID 33961781]; DNAJC1 (BioGRID) [PMID 32877691, 33957083]; DNAJC16 (BioGRID) [PMID 33957083]; DNAJC25 (BioGRID) [PMID 33957083]; DNM1L (BioGRID) [PMID 32877691]; DPP4 (BioGRID) [PMID 34709727]; DUSP1 (BioGRID) [PMID 27432908]; DYNC1H1 (BioGRID) [PMID 35831314]; DYNC1I2 (BioGRID) [PMID 35831314]; DYNC1LI1 (BioGRID) [PMID 35831314]; E2F1 (BIND) [PMID 10766737, 11799067]; E2F2 (BIND) [PMID 10766737]; E2F3 (BIND) [PMID 10766737]; E2F4 (BIND) [PMID 10766737, 11799067, 15525513, 15782160]; ECT2 (BioGRID) [PMID 31586073]; EGFR (IntAct/BioGRID/HPRD) [PMID 7693694, 8621392, 9050838, 9355745, 10889023, 18253097 and 5 more]; EGLN3 (BioGRID) [PMID 26972000].
PTPN1 interacts with EHBP1 (BioGRID) [PMID 32877691]; EIF2AK3 (BioGRID) [PMID 32877691]; ELOVL2 (BioGRID) [PMID 32877691]; ELOVL4 (IntAct/BioGRID) [PMID 32296183]; ELOVL5 (BioGRID) [PMID 34079125]; ELP3 (BIND) [PMID 15616580]; EMC1 (BioGRID) [PMID 27342126, 32877691]; EMC2 (BioGRID) [PMID 32877691]; EMC3 (BioGRID) [PMID 32877691]; EMC4 (BioGRID) [PMID 27342126, 32877691]; EMC7 (BioGRID) [PMID 32877691]; EMC8 (BioGRID) [PMID 32877691]; EMD (BioGRID) [PMID 28675297, 32877691, 34079125]; ENPP6 (IntAct/BioGRID) [PMID 26186194, 28514442]; ENTPD2 (BioGRID) [PMID 33961781]; EP300 (BioGRID) [PMID 30110629]; EPHA5 (IntAct/BioGRID) [PMID 35384245]; EPHA8 (IntAct/BioGRID) [PMID 35384245]; EPOR (IntAct) [PMID 14527337]; EPS15 (IntAct/DIP) [PMID 25728925]; ERBB2 (BIND) [PMID 15380516]; ERGIC1 (BioGRID) [PMID 34079125]; ERGIC2 (BioGRID) [PMID 34079125]; ERLIN1 (BioGRID) [PMID 28675297]; ERLIN2 (BioGRID) [PMID 32877691].
PTPN1 interacts with ESR1 (IntAct/HPRD) [PMID 7539106]; ESR2 (BioGRID) [PMID 29509190]; ESYT1 (BioGRID) [PMID 32877691]; ESYT2 (BioGRID) [PMID 32877691]; EVC2 (IntAct/BioGRID) [PMID 26638075]; EXD2 (BioGRID) [PMID 32877691]; EZH2 (BioGRID) [PMID 36517590]; FAF2 (BioGRID) [PMID 32877691]; FAM169A (BioGRID) [PMID 32877691]; FAM20C (BioGRID) [PMID 32149426]; FAM234B (IntAct/BioGRID) [PMID 28514442, 33961781]; FASN (BioGRID) [PMID 35831314]; FBL (BioGRID) [PMID 32877691]; FGFR1 (IntAct/BioGRID) [PMID 25760602, 35384245]; FIS1 (BioGRID) [PMID 32877691]; FKBP8 (BioGRID) [PMID 32877691]; FLAD1 (BioGRID) [PMID 27432908]; FLNA (BioGRID) [PMID 35831314]; FLOT1 (IntAct/BioGRID) [PMID 26496610]; FLOT2 (IntAct/BioGRID) [PMID 26496610]; FLT4 (IntAct/BioGRID) [PMID 35384245]; FNDC3A (BioGRID) [PMID 32877691]; GALNT2 (IntAct/BioGRID) [PMID 26496610]; GEMIN5 (BioGRID) [PMID 35831314]; GGH (BioGRID) [PMID 33961781].
PTPN1 interacts with GHITM (IntAct/BioGRID) [PMID 28514442, 28675297, 33961781]; GHR (IntAct/BioGRID) [PMID 12907755]; GJA1 (BioGRID) [PMID 34079125]; GJD3 (BioGRID) [PMID 34079125]; GK (BioGRID) [PMID 32877691]; GLRX (HPRD) [PMID 10350489]; GOLGA3 (BioGRID) [PMID 32877691]; GOLGA7 (BioGRID) [PMID 33961781]; GOLIM4 (IntAct/BioGRID) [PMID 26496610, 27880917]; GOLM2 (IntAct/BioGRID) [PMID 27880917]; GOSR1 (IntAct/BioGRID) [PMID 26496610]; GOSR2 (BioGRID) [PMID 32877691]; GPAT3 (BioGRID) [PMID 32877691]; GPAT4 (BioGRID) [PMID 32877691]; GPR21 (IntAct/BioGRID) [PMID 28514442, 33961781]; GPR89A (BioGRID) [PMID 32877691]; GPR89B (BioGRID) [PMID 32877691]; GRAMD1A (BioGRID) [PMID 32877691]; GRB2 (IntAct/BioGRID/HPRD) [PMID 8940134, 10660596, 12023880, 12388170, 27432908, 31980649]; GRM4 (IntAct) [PMID 31585087]; GRP (IntAct) [PMID 10660596]; GSK3B (IntAct/BioGRID/HPRD) [PMID 7514173]; H3-3A (BIND) [PMID 15616580]; H3-3B (BIND) [PMID 15616580]; HDAC6 (BioGRID) [PMID 29278704].
PTPN1 interacts with HEATR3 (BioGRID) [PMID 27432908]; HERC1 (BioGRID) [PMID 32877691]; HERC2 (BioGRID) [PMID 25476789]; HK1 (BioGRID) [PMID 32877691]; HM13 (BioGRID) [PMID 32877691]; HMOX2 (BioGRID) [PMID 26186194, 32877691, 33961781]; HNRNPK (BioGRID) [PMID 35831314]; HNRNPU (BioGRID) [PMID 22939629]; HPGD (IntAct) [PMID 31585087]; HRAS (IntAct) [PMID 30194290]; HSCB (IntAct/BioGRID) [PMID 28380382]; HSD17B11 (BioGRID) [PMID 34079125]; HSD3B7 (BioGRID) [PMID 34079125]; HSPB1 (BioGRID) [PMID 30669930]; IFI35 (BIND) [PMID 15380516]; IGF1R (IntAct/BioGRID/HPRD) [PMID 8999839, 15976035, 16926280, 35384245]; IL1B (BioGRID) [PMID 23439647]; IL2RB (IntAct) [PMID 31585087]; ILF3 (BioGRID) [PMID 22939629]; ILVBL (BioGRID) [PMID 27432908]; IMMT (BioGRID) [PMID 32877691]; IMPDH2 (BioGRID) [PMID 35831314]; INF2 (BioGRID) [PMID 32877691]; INS (IntAct) [PMID 10751417]; INSR (IntAct/DIP/BioGRID/HPRD) [PMID 8702689, 8826975, 8999839, 11163213, 11506178, 11579209 and 14 more].
PTPN1 interacts with INSRR (BioGRID) [PMID 33961781]; IPO5 (BioGRID) [PMID 35831314]; IPO7 (BioGRID) [PMID 28675297]; IRS1 (IntAct/BioGRID/HPRD) [PMID 10660596, 11579209]; ITGB1 (IntAct/BioGRID) [PMID 21806020, 32877691]; ITGB3 (IntAct) [PMID 16115959]; ITPR2 (BioGRID) [PMID 32877691]; ITPR3 (BioGRID) [PMID 32877691]; JAK2 (IntAct/BioGRID/HPRD) [PMID 11694501, 11970898, 15821101, 21806020]; JPH1 (BioGRID) [PMID 32877691]; JUN (BIND/IntAct) [PMID 15546613, 25609649]; KIDINS220 (IntAct/BioGRID) [PMID 26496610]; KIF14 (BioGRID) [PMID 31586073]; KIF5B (BioGRID) [PMID 35831314]; KLC1 (BioGRID) [PMID 35831314]; KLK7 (IntAct/BioGRID) [PMID 25640309]; KRAS (IntAct/BioGRID) [PMID 30194290, 34079125]; KRT8 (IntAct) [PMID 24003221]; KTN1 (BioGRID) [PMID 32877691]; LAMP1 (IntAct/BioGRID) [PMID 29568061, 34079125]; LAMP2 (BioGRID) [PMID 34079125]; LAMP3 (BioGRID) [PMID 34079125]; LAMTOR3 (BioGRID) [PMID 22939629]; LARP4 (BioGRID) [PMID 32877691]; LAT (IntAct/BioGRID/HPRD) [PMID 12857726].
PTPN1 interacts with LBR (BioGRID) [PMID 32877691]; LCK (IntAct) [PMID 8940134]; LECT2 (IntAct) [PMID 31585087]; LEMD3 (BioGRID) [PMID 32877691]; LMAN1 (BioGRID) [PMID 32877691, 34079125]; LMNA (IntAct/BioGRID) [PMID 29568061, 34079125]; LMNB1 (BioGRID) [PMID 32877691, 34079125]; LMNB2 (BioGRID) [PMID 32877691]; LNPK (BioGRID) [PMID 34079125]; LPAR2 (BioGRID) [PMID 33961781]; LRATD2 (IntAct/BioGRID) [PMID 25640309]; LRRC59 (BioGRID) [PMID 32877691, 34079125]; LRRK2 (IntAct) [PMID 31046837]; LSG1 (BioGRID) [PMID 32877691]; LTK (IntAct/BioGRID/HPRD) [PMID 12237455]; LTN1 (IntAct/BioGRID) [PMID 26496610]; LYPD3 (BioGRID) [PMID 26186194, 33961781]; LYPD6 (BioGRID) [PMID 26186194]; MACO1 (BioGRID) [PMID 32877691]; MAGT1 (BioGRID) [PMID 32877691]; MAPK1 (HPRD) [PMID 12082107]; MAPT (IntAct) [PMID 35063084]; MARCHF5 (BioGRID) [PMID 32877691, 34747980]; MARCKS (BioGRID) [PMID 34079125]; MARCKSL1 (BioGRID) [PMID 22939629].
PTPN1 interacts with MAVS (BioGRID) [PMID 32877691]; MAX (BIND) [PMID 12808131]; MCAT (BioGRID) [PMID 22939629]; MCMBP (BioGRID) [PMID 35831314]; MET (IntAct) [PMID 16537444, 18579758, 22789536]; MFF (BioGRID) [PMID 32877691]; MGST3 (IntAct/BioGRID) [PMID 29568061]; MIA2 (BioGRID) [PMID 32877691]; MIA3 (BioGRID) [PMID 32877691]; MID1 (BioGRID) [PMID 34434118]; MMGT1 (BioGRID) [PMID 27342126, 32877691]; MOSPD2 (BioGRID) [PMID 32877691]; MRAP2 (IntAct/BioGRID) [PMID 28514442]; MRC2 (IntAct/BioGRID) [PMID 25640309]; MREG (IntAct/BioGRID) [PMID 26496610]; MSN (IntAct/BioGRID) [PMID 26496610, 35831314]; MTCH1 (BioGRID) [PMID 32877691]; MTCH2 (BioGRID) [PMID 32877691]; MTDH (BioGRID) [PMID 32877691]; MTFR1 (BioGRID) [PMID 32877691]; MTX2 (BioGRID) [PMID 32877691]; MUSK (IntAct/BioGRID) [PMID 35384245]; MVP (IntAct/BioGRID) [PMID 26496610]; MXRA7 (BioGRID) [PMID 32877691]; MYC (BIND/BioGRID) [PMID 12808131, 36424410].
PTPN1 interacts with MYO19 (BioGRID) [PMID 32877691]; NAPA (BioGRID) [PMID 35831314]; NARS1 (BioGRID) [PMID 27432908]; NBAS (BioGRID) [PMID 32877691]; NCAPD3 (IntAct) [PMID 29028794]; NCBP1 (BioGRID) [PMID 35831314]; NDC1 (BioGRID) [PMID 32877691]; NDUFAF4 (BioGRID) [PMID 27432908]; NEMP1 (BioGRID) [PMID 32877691]; NFKBIA (IntAct/BioGRID/HPRD) [PMID 8940099, 32912968]; NIPAL1 (BioGRID) [PMID 33961781]; NPPC (BioGRID) [PMID 27432908]; NRAS (IntAct/BioGRID) [PMID 30194290]; NSDHL (BioGRID) [PMID 32877691]; NTNG1 (BioGRID) [PMID 33961781]; NTRK1 (IntAct/BioGRID/HPRD) [PMID 12237455]; NTRK2 (BioGRID/HPRD) [PMID 12237455, 25288805]; NTRK3 (IntAct/BioGRID/HPRD) [PMID 12237455, 35384245]; NUP107 (BioGRID) [PMID 32877691]; NUP133 (BioGRID) [PMID 32877691]; NUP155 (BioGRID) [PMID 32877691, 34079125]; NUP160 (BioGRID) [PMID 32877691]; NUP37 (BioGRID) [PMID 32877691]; NUP85 (BioGRID) [PMID 32877691]; NUP98 (BioGRID) [PMID 32877691].
PTPN1 interacts with OCIAD1 (BioGRID) [PMID 32877691]; OPA1 (BioGRID) [PMID 32877691]; OSBPL11 (BioGRID) [PMID 32877691]; OSBPL3 (BioGRID) [PMID 32877691]; OSBPL8 (BioGRID) [PMID 32877691]; OSBPL9 (BioGRID) [PMID 32877691]; OTUB1 (BioGRID) [PMID 35831314]; OTULINL (BioGRID) [PMID 31056421]; P2RY6 (IntAct/BioGRID) [PMID 30833792]; PAAF1 (BioGRID) [PMID 35831314]; PABPC4 (BioGRID) [PMID 35831314]; PALD1 (BioGRID) [PMID 32877691]; PANX1 (BioGRID) [PMID 34079125]; PCM1 (BioGRID) [PMID 32062451, 35384245]; PCMT1 (BioGRID) [PMID 27432908]; PCNP (IntAct/BioGRID) [PMID 26496610]; PDCL (BioGRID) [PMID 32877691]; PDE3B (BioGRID) [PMID 32877691]; PDGFRB (IntAct/HPRD) [PMID 7545675, 9355745, 12614164, 19167335]; PDZD8 (BioGRID) [PMID 32877691]; PEX1 (BioGRID) [PMID 32877691]; PEX14 (BioGRID) [PMID 32877691, 34079125]; PEX3 (BioGRID) [PMID 34079125]; PEX5 (BioGRID) [PMID 32877691]; PFN2 (BioGRID) [PMID 27432908].
PTPN1 interacts with PGRMC1 (BioGRID) [PMID 27432908, 31067491]; PGRMC2 (BioGRID) [PMID 32877691]; PHB1 (IntAct/BioGRID) [PMID 26496610]; PHB2 (IntAct/BioGRID) [PMID 26496610]; PIAS1 (IntAct/HPRD) [PMID 17159996]; PIGH (BioGRID) [PMID 33961781]; PIGP (IntAct/BioGRID) [PMID 32296183]; PIN1 (HPRD) [PMID 9499405]; PISD (BioGRID) [PMID 27432908]; PKMYT1 (BioGRID) [PMID 32877691]; PLEKHA4 (BioGRID) [PMID 31091453]; PLGRKT (IntAct) [PMID 29568061]; PLK1 (BioGRID) [PMID 23348582]; PLTP (BioGRID) [PMID 26186194]; POLR2A (BIND) [PMID 15899964]; POR (BioGRID) [PMID 32877691]; PPIH (BioGRID) [PMID 35831314]; PPP1CB (BioGRID) [PMID 35831314]; PRDX4 (BioGRID) [PMID 28675297]; PREB (BioGRID) [PMID 32877691]; PRKAR2A (BioGRID) [PMID 32877691]; PRKAR2B (BioGRID) [PMID 32877691]; PRKCA (BioGRID) [PMID 8491187]; PRKCG (IntAct) [PMID 17092689]; PRKN (BioGRID) [PMID 35256949, 35509820].
PTPN1 interacts with PRMT3 (BioGRID) [PMID 35831314]; PSMA4 (BioGRID) [PMID 35831314]; PSMA5 (BioGRID) [PMID 35831314]; PSMB6 (BioGRID) [PMID 35831314]; PSMC5 (BioGRID) [PMID 35831314]; PSMD6 (BioGRID) [PMID 35831314]; PSTPIP1 (IntAct) [PMID 9857189]; PTK2 (HPRD) [PMID 9418872]; PTPN2 (IntAct/BioGRID) [PMID 28330616, 32877691]; PTPN20 (BioGRID) [PMID 28675297]; PTPN6 (BioGRID) [PMID 28675297]; PTPRM (BioGRID) [PMID 28675297]; PTRH2 (BioGRID) [PMID 27432908, 29568061, 32877691]; PXMP2 (BioGRID) [PMID 34079125]; PXN (HPRD) [PMID 9418872]; RAB11A (BioGRID) [PMID 34079125, 37232246]; RAB25 (BioGRID) [PMID 37232246]; RAB35 (BioGRID) [PMID 34079125]; RAB3B (BioGRID) [PMID 34079125]; RAB3GAP1 (BioGRID) [PMID 32877691]; RAB3GAP2 (BioGRID) [PMID 32877691]; RAB4A (BioGRID) [PMID 34079125, 37232246]; RAB5A (BioGRID) [PMID 34079125]; RAB5C (BioGRID) [PMID 27432908, 34079125]; RAB7A (BioGRID) [PMID 34432599].
PTPN1 interacts with RAB9A (IntAct/BioGRID) [PMID 29568061, 34079125]; RABL3 (BioGRID) [PMID 32877691]; RAC1 (BioGRID) [PMID 31871319]; RAC2 (BioGRID) [PMID 31871319]; RAC3 (BioGRID) [PMID 31871319]; RAD50 (BioGRID) [PMID 35831314]; RBL2 (BIND) [PMID 10766737, 15525513]; RCN2 (BioGRID) [PMID 28675297]; REEP5 (BioGRID) [PMID 34079125]; RET (IntAct/BioGRID) [PMID 32062451, 35384245]; RETREG1 (BioGRID) [PMID 32877691]; RGPD8 (BioGRID) [PMID 32877691]; RHBDD1 (BioGRID) [PMID 31177093]; RHBDF2 (BioGRID) [PMID 31177093]; RHOA (BioGRID) [PMID 31871319]; RHOB (IntAct) [PMID 14722096]; RHOBTB2 (IntAct/BioGRID) [PMID 25640309]; RHOC (BioGRID) [PMID 31871319]; RHOD (BioGRID) [PMID 31871319]; RHOF (BioGRID) [PMID 31871319]; RHOG (BioGRID) [PMID 31871319]; RHOH (BioGRID) [PMID 31871319]; RHOT2 (BioGRID) [PMID 32877691]; RINT1 (BioGRID) [PMID 32877691]; RMDN3 (IntAct/BioGRID) [PMID 20627780, 21972092, 25862004, 32877691].
PTPN1 interacts with RND1 (BioGRID) [PMID 31871319]; RND2 (BioGRID) [PMID 31871319]; RNF213 (IntAct/BioGRID) [PMID 26496610, 27880917, 32877691]; RNF40 (BioGRID) [PMID 35831314]; ROR2 (IntAct/BioGRID) [PMID 35384245]; ROS1 (IntAct) [PMID 17416557]; RPL35A (BioGRID) [PMID 33961781]; RPN1 (BioGRID) [PMID 32877691, 34079125]; RPN2 (BioGRID) [PMID 34079125]; RPS20 (BioGRID) [PMID 35831314]; RPS7 (IntAct) [PMID 31585087]; RRAS2 (HPRD) [PMID 11788587]; RRBP1 (BioGRID) [PMID 32877691]; RTN1 (BioGRID) [PMID 32877691]; RTN3 (BioGRID) [PMID 32877691]; RTN4 (BioGRID) [PMID 32877691, 35271311]; SCFD1 (BioGRID) [PMID 32877691]; SCN4A (BioGRID) [PMID 33961781]; SEC13 (BioGRID) [PMID 32877691]; SEC16A (BioGRID) [PMID 32877691]; SEC22B (BioGRID) [PMID 32877691]; SEC23A (BioGRID) [PMID 32877691]; SEC23B (BioGRID) [PMID 32877691]; SEC24B (BioGRID) [PMID 32877691]; SEC61A1 (BioGRID) [PMID 27432908, 28675297].
PTPN1 interacts with SEC61B (BioGRID) [PMID 32788342, 34079125]; SEC62 (BioGRID) [PMID 34079125]; SEC63 (BioGRID) [PMID 32877691, 33957083]; SENP1 (BioGRID) [PMID 32877691]; SENP2 (BioGRID) [PMID 32877691]; SERBP1 (BioGRID) [PMID 33961781]; SLC12A2 (BioGRID) [PMID 32877691]; SLC15A3 (IntAct/BioGRID) [PMID 30833792]; SLC25A3 (BioGRID) [PMID 22939629]; SLC25A46 (BioGRID) [PMID 32877691]; SLC27A4 (BioGRID) [PMID 27432908]; SLC33A1 (BioGRID) [PMID 32877691]; SLC39A12 (IntAct/BioGRID) [PMID 28514442]; SLC39A4 (IntAct/BioGRID) [PMID 26186194, 28514442, 33961781]; SLC4A1 (IntAct) [PMID 8615784]; SLC4A7 (BioGRID) [PMID 32877691]; SLCO6A1 (IntAct/BioGRID) [PMID 28514442, 33961781]; SLMAP (BioGRID) [PMID 32877691]; SMARCA4 (BIND) [PMID 15616580]; SMARCD2 (IntAct/BioGRID) [PMID 26496610]; SMCR8 (BioGRID) [PMID 32877691]; SMIM5 (BioGRID) [PMID 33961781]; SMPD4 (BioGRID) [PMID 32877691]; SMS (BioGRID) [PMID 35831314]; SNAI1 (IntAct/BioGRID) [PMID 25640309].
PTPN1 interacts with SNAP29 (BioGRID) [PMID 32877691]; SNAP47 (BioGRID) [PMID 32877691]; SND1 (BioGRID) [PMID 32877691]; SNRPD2 (IntAct/BioGRID) [PMID 27880917]; SNX19 (BioGRID) [PMID 32877691]; SOAT1 (BioGRID) [PMID 32877691]; SPCS3 (BioGRID) [PMID 32877691]; SRC (IntAct/BioGRID/HPRD) [PMID 9600099, 11007774, 12468645, 12857726, 15866871, 16115959 and 3 more]; SRP54 (BioGRID) [PMID 32877691]; SRP72 (BioGRID) [PMID 32877691]; SRPRA (BioGRID) [PMID 32877691]; SRPRB (BioGRID) [PMID 32877691]; SSB (BioGRID) [PMID 35831314]; SSR1 (BioGRID) [PMID 34079125]; ST7 (BioGRID) [PMID 29395067, 32877691]; STAM2 (BioGRID) [PMID 20504764]; STAT3 (IntAct/BioGRID) [PMID 11970898, 15821101]; STAT5A (IntAct/BioGRID/HPRD) [PMID 10993888, 12237455]; STAT5B (IntAct/BioGRID/HPRD) [PMID 10993888, 12237455]; STBD1 (BioGRID) [PMID 32877691]; STIM1 (BioGRID) [PMID 32877691, 34079125]; STIM2 (BioGRID) [PMID 32877691]; STING1 (IntAct) [PMID 29251827]; STOM (BioGRID) [PMID 26496610]; STRA6 (BioGRID) [PMID 33961781].
PTPN1 interacts with STT3B (BioGRID) [PMID 32877691]; STX18 (BioGRID) [PMID 32877691]; STX4 (BioGRID) [PMID 34079125]; STX5 (BioGRID) [PMID 32877691]; STX7 (BioGRID) [PMID 34079125]; STYK1 (IntAct/BioGRID) [PMID 35384245]; SUCO (BioGRID) [PMID 32877691]; SUMO1 (IntAct) [PMID 17159996]; SUN1 (BioGRID) [PMID 32877691]; SYAP1 (BioGRID) [PMID 32877691]; SYNE1 (BioGRID) [PMID 32877691]; SYNE2 (BioGRID) [PMID 32877691]; SYNE3 (BioGRID) [PMID 34079125]; SYT6 (BioGRID) [PMID 33961781]; SYVN1 (BioGRID) [PMID 31056421]; TACC1 (BioGRID) [PMID 32877691]; TACC2 (BioGRID) [PMID 32877691, 35831314]; TAF1 (BIND) [PMID 12808131, 15899964]; TBC1D15 (BioGRID) [PMID 27432908]; TCTN2 (IntAct/BioGRID) [PMID 26638075, 28514442, 33961781]; TCTN3 (IntAct/BioGRID) [PMID 26638075]; TDRKH (BioGRID) [PMID 32877691]; TECR (BioGRID) [PMID 28675297]; TECTB (BioGRID) [PMID 33961781]; TEX2 (BioGRID) [PMID 32877691].
PTPN1 interacts with TEX264 (BioGRID) [PMID 32877691]; TFRC (BioGRID) [PMID 34709727]; TGOLN2 (IntAct/BioGRID) [PMID 29568061]; THEM6 (BioGRID) [PMID 32877691]; THRSP (IntAct/BioGRID) [PMID 25640309]; TIMMDC1 (IntAct/BioGRID) [PMID 32296183]; TMCC1 (BioGRID) [PMID 32877691]; TMCC3 (BioGRID) [PMID 32877691]; TMCO1 (BioGRID) [PMID 32877691]; TMEM131 (BioGRID) [PMID 32877691]; TMEM169 (BioGRID) [PMID 33961781]; TMEM17 (IntAct/BioGRID) [PMID 26638075]; TMEM179B (BioGRID) [PMID 33961781]; TMEM183A (BioGRID) [PMID 33961781]; TMEM186 (BioGRID) [PMID 28675297]; TMEM199 (BioGRID) [PMID 32877691]; TMEM209 (BioGRID) [PMID 32877691]; TMEM214 (BioGRID) [PMID 32877691]; TMEM216 (IntAct/BioGRID) [PMID 26638075]; TMEM31 (BioGRID) [PMID 32296183]; TMEM38B (BioGRID) [PMID 32877691]; TMEM41A (IntAct/BioGRID) [PMID 32296183]; TMEM63A (IntAct/BioGRID) [PMID 28514442, 33961781]; TMEM86B (IntAct/BioGRID) [PMID 32296183]; TMEM9 (BioGRID) [PMID 32877691].
PTPN1 interacts with TMEM9B (BioGRID) [PMID 33961781]; TMPO (BioGRID) [PMID 32877691, 34079125]; TMPRSS11B (BioGRID) [PMID 34709727]; TMPRSS3 (IntAct/BioGRID) [PMID 28514442, 33961781]; TMT1A (BioGRID) [PMID 34079125]; TMX1 (BioGRID) [PMID 32877691]; TMX4 (BioGRID) [PMID 32877691]; TNFSF18 (BioGRID) [PMID 33961781]; TOMM20 (IntAct/BioGRID) [PMID 29568061]; TOMM22 (IntAct/BioGRID) [PMID 29568061]; TOMM70 (IntAct/BioGRID) [PMID 27880917]; TOR1AIP1 (BioGRID) [PMID 32877691]; TOR1AIP2 (BioGRID) [PMID 32877691]; TPTE (BioGRID) [PMID 28675297]; TRIM13 (BioGRID) [PMID 32877691]; TRIM28 (BioGRID) [PMID 29955894, 35831314]; TRIM67 (BioGRID) [PMID 36215168]; TRIP13 (BioGRID) [PMID 27432908]; TRPM7 (BioGRID) [PMID 32877691]; TRPV6 (IntAct/HPRD) [PMID 15894168, 17197020]; TSN (BioGRID) [PMID 35831314]; TSNAX (BioGRID) [PMID 35831314]; TSPAN31 (BioGRID) [PMID 33961781]; TTC17 (BioGRID) [PMID 32877691]; TTYH1 (BioGRID) [PMID 33961781].
PTPN1 interacts with TXN (IntAct) [PMID 24976139]; TYK2 (IntAct/BioGRID/HPRD) [PMID 11694501]; UBE2J1 (BioGRID) [PMID 32877691]; UBE4A (BioGRID) [PMID 32877691]; UBXN4 (BioGRID) [PMID 32877691]; UFL1 (BioGRID) [PMID 32877691]; UNC93B1 (IntAct/BioGRID) [PMID 30833792]; USP30 (BioGRID) [PMID 32877691]; USP32 (BioGRID) [PMID 33961781]; VAMP3 (BioGRID) [PMID 32877691]; VANGL1 (BioGRID) [PMID 32877691]; VANGL2 (BioGRID) [PMID 32877691]; VAPA (BioGRID) [PMID 32877691]; VAPB (BioGRID) [PMID 32877691]; VEZT (BioGRID) [PMID 32877691]; VMA21 (BioGRID) [PMID 32877691]; VPS13D (BioGRID) [PMID 32877691]; VPS33B (BioGRID) [PMID 32877691]; VPS45 (IntAct/BioGRID) [PMID 25640309]; VRK2 (BioGRID) [PMID 32877691]; WDR41 (BioGRID) [PMID 32877691]; WDR44 (BioGRID) [PMID 32877691]; WDR5 (BioGRID) [PMID 33022573]; WIF1 (BioGRID) [PMID 33961781]; WRAP53 (IntAct/BioGRID) [PMID 26496610].
PTPN1 interacts with WWOX (BioGRID) [PMID 30619736]; YKT6 (BioGRID) [PMID 32877691]; ZACN (BioGRID) [PMID 26186194]; ZC3HAV1 (BioGRID) [PMID 32877691]; ZDBF2 (BioGRID) [PMID 32877691]; ZFPL1 (BioGRID) [PMID 34079125]; ZMPSTE24 (BioGRID) [PMID 22939629]; ZNF622 (BioGRID) [PMID 32877691]; ZRANB1 (BioGRID) [PMID 35944360]; ZW10 (BioGRID) [PMID 32877691].